Failure to thrive (part 2 of 4)
Homo sapiens, Human Phenotype Ontology gene annotations

Failure to thrive (FTT) refers to a child whose physical growth is substantially below the norm.

Identifier: HP:0001508
Synonyms: Faltering weight; FTT; Postnatal failure to thrive; Weight faltering
Parent terms: is a Decreased body weight
Child terms with annotated genes: Severe failure to thrive (16); Failure to thrive in infancy (133); Failure to thrive secondary to recurrent infections (6)

Genes with this phenotype in their diseases, continued:
- ERCC4: Cockayne syndrome type 1 (ORPHA:90321, very frequent); XFE progeroid syndrome (OMIM:610965, 1/1); Xeroderma pigmentosum (ORPHA:910, very frequent)
- ERCC5: Xeroderma pigmentosum (ORPHA:910, very frequent)
- ERCC6 (ERCC excision repair 6, chromatin remodeling factor): Cockayne syndrome type 2 (OMIM:133540, 3/3); Cockayne syndrome type 1 (ORPHA:90321, very frequent); cerebrooculofacioskeletal syndrome 1 (OMIM:214150, 3/3)
- ERCC8: Cockayne syndrome type 1 (OMIM:216400, 8/8); Cockayne syndrome type 1 (ORPHA:90321, very frequent)
- ERMARD: 6q terminal deletion syndrome (ORPHA:75857, very frequent)
- ETHE1: Ethylmalonic encephalopathy (ORPHA:51188, frequent); ethylmalonic encephalopathy (OMIM:602473, 2/3)
- EVC: Ellis-Van Creveld syndrome (ORPHA:289, very frequent)
- EVC2: Ellis-Van Creveld syndrome (ORPHA:289, very frequent)
- EXOSC3: Pontocerebellar hypoplasia type 1 (ORPHA:2254, frequent)
- EXOSC8: pontocerebellar hypoplasia, type 1C (OMIM:616081); Pontocerebellar hypoplasia type 1 (ORPHA:2254, frequent)
- EXOSC9: pontocerebellar hypoplasia, type 1D (OMIM:618065, 1/3); Pontocerebellar hypoplasia type 1 (ORPHA:2254, frequent)
- EXTL3: immunoskeletal dysplasia with neurodevelopmental abnormalities (OMIM:617425, 2/3)
- FAAP100: Fanconi anemia complementation group X (OMIM:621258, 1/1)
- FAH: tyrosinemia type I (OMIM:276700)
- FAM111A: osteocraniostenosis (OMIM:602361, 1/5)
- FAM149B1: Orofaciodigital syndrome type 6 (ORPHA:2754, frequent)
- FANCF: Fanconi anemia complementation group F (OMIM:603467, 1/1)
- FARSB: Rajab interstitial lung disease with brain calcifications 1 (OMIM:613658, 1/1)
- FASTKD2: mitochondrial complex IV deficiency, nuclear type 1 (OMIM:220110, 2/2)
- FASTKD5: (OMIM:621431, 2/2)
- FBN1: Shprintzen-Goldberg syndrome (ORPHA:2462, occasional)
- FBXL4: mitochondrial DNA depletion syndrome 13 (OMIM:615471, 32/55)
- FBXO22: Tayoun-Maawali syndrome (OMIM:621184, 13/13)
- FBXO28: Non-specific early-onset epileptic encephalopathy (ORPHA:442835, frequent)
- FCGR2A: cystic fibrosis (OMIM:219700, 8/21)
- FDXR: Optic atrophy-ataxia-peripheral neuropathy-global developmental delay syndrome (ORPHA:543470, very frequent); multiple mitochondrial dysfunctions syndrome 9B (OMIM:620887, 4/4)
- FGD1: Aarskog-Scott syndrome, X-linked (OMIM:305400)
- FGF12: Non-specific early-onset epileptic encephalopathy (ORPHA:442835, frequent)
- FGF8: Midline interhemispheric variant of holoprosencephaly (ORPHA:93926, very frequent); Lobar holoprosencephaly (ORPHA:93924, frequent); Alobar holoprosencephaly (ORPHA:93925, very frequent); 1 more
- FGFR1: Lobar holoprosencephaly (ORPHA:93924, frequent); osteoglophonic dysplasia (OMIM:166250); Semilobar holoprosencephaly (ORPHA:220386, very frequent)
- FGFRL1: Wolf-Hirschhorn syndrome (OMIM:194190, frequent)
- FH: fumaric aciduria (OMIM:606812)
- FLCN: Potocki-Lupski syndrome (OMIM:610883)
- FLNA: Otopalatodigital syndrome type 2 (ORPHA:90652, frequent); Melnick-Needles syndrome (OMIM:309350, 1/1)
- FLT3LG: immunodeficiency 125 (OMIM:620926, 2/2)
- FMR1: Xq27.3q28 duplication syndrome (ORPHA:261483, very frequent)
- FOCAD: liver disease, severe congenital (OMIM:619991, 10/14)
- FOXG1: Non-specific early-onset epileptic encephalopathy (ORPHA:442835, frequent)
- FOXH1: Midline interhemispheric variant of holoprosencephaly (ORPHA:93926, very frequent); Lobar holoprosencephaly (ORPHA:93924, frequent); Alobar holoprosencephaly (ORPHA:93925, very frequent); 1 more
- FOXN1: Nezelof syndrome (OMIM:242700, 1/1); T-cell immunodeficiency with thymic aplasia (ORPHA:83471, frequent)
- FOXP1: FOXP1 Syndrome (ORPHA:391372, frequent)
- FOXP3: immune dysregulation-polyendocrinopathy-enteropathy-X-linked syndrome (OMIM:304790, 66/88)
- FOXRED1: Isolated complex I deficiency (ORPHA:2609, very frequent)
- FTH1: neurodegeneration with brain iron accumulation 9 (OMIM:620669, 5/5)
- FTO: lethal polymalformative syndrome, Boissel type (OMIM:612938, 8/8)
- FUCA1: Fucosidosis (ORPHA:349, very frequent); fucosidosis (OMIM:230000, 2/2)
- FUT8: congenital disorder of glycosylation with defective fucosylation 1 (OMIM:618005, 3/3)
- FZR1: developmental and epileptic encephalopathy 109 (OMIM:620145, 1/1); Non-specific early-onset epileptic encephalopathy (ORPHA:442835, frequent)
- G6PC3: autosomal recessive severe congenital neutropenia due to G6PC3 deficiency (OMIM:612541)
- GAA: Glycogen storage disease due to acid maltase deficiency, infantile onset (ORPHA:308552, very frequent)
- GABBR2: Non-specific early-onset epileptic encephalopathy (ORPHA:442835, frequent)
- GABRA2: Non-specific early-onset epileptic encephalopathy (ORPHA:442835, frequent)
- GABRA5: Non-specific early-onset epileptic encephalopathy (ORPHA:442835, frequent)
- GABRB2: Non-specific early-onset epileptic encephalopathy (ORPHA:442835, frequent)
- GABRD: 1p36 deletion syndrome (ORPHA:1606, very frequent)
- GABRG2 (gamma-aminobutyric acid type A receptor subunit gamma2): Non-specific early-onset epileptic encephalopathy (ORPHA:442835, frequent)
- GALC: Infantile Krabbe disease (ORPHA:206436, frequent); Krabbe disease (OMIM:245200)
- GALE: galactose epimerase deficiency (OMIM:230350)
- GALK1: Galactokinase deficiency (ORPHA:79237, very rare)
- GALM (galactose mutarotase): Galactose mutarotase deficiency (ORPHA:570422, very rare)
- GALT: classic galactosemia (OMIM:230400)
- GAS1 (growth arrest specific 1): Midline interhemispheric variant of holoprosencephaly (ORPHA:93926, very frequent); Lobar holoprosencephaly (ORPHA:93924, frequent); Alobar holoprosencephaly (ORPHA:93925, very frequent); 1 more
- GATA6: heart defects, congenital, and other congenital anomalies (OMIM:600001); Pancreatic hypoplasia-diabetes-congenital heart disease syndrome (ORPHA:2255, frequent)
- GATM: AGAT deficiency (OMIM:612718)
- GBA1: Gaucher disease type II (OMIM:230900, 2/2); Fetal Gaucher disease (ORPHA:85212, frequent)
- GBE1: glycogen storage disease due to glycogen branching enzyme deficiency (OMIM:232500)
- GCDH: glutaryl-CoA dehydrogenase deficiency (OMIM:231670)
- GCK: Isolated permanent neonatal diabetes mellitus (ORPHA:99885, very frequent)
- GCLC: Cystic fibrosis (ORPHA:586, frequent)
- GFAP: Alexander disease type I (ORPHA:363717, frequent)
- GGPS1: muscular dystrophy, congenital hearing loss, and ovarian insufficiency syndrome (OMIM:619518, 7/10)
- GINS3: Meier-Gorlin syndrome 9 (OMIM:621512, 6/8)
- GJA1: oculodentodigital dysplasia, autosomal recessive (OMIM:257850, 1/2)
- GJA5: chromosome 1q21.1 deletion syndrome (OMIM:612474, 1/21)
- GJA8: chromosome 1q21.1 deletion syndrome (OMIM:612474, 1/21)
- GJB2: KID syndrome (ORPHA:477, occasional)
- GJB6: KID syndrome (ORPHA:477, occasional)
- GLB1 (galactosidase beta 1): GM1 gangliosidosis type 2 (OMIM:230600, 1/1)
- GLI1: Ellis-Van Creveld syndrome (ORPHA:289, very frequent)
- GLI2: Midline interhemispheric variant of holoprosencephaly (ORPHA:93926, very frequent); Lobar holoprosencephaly (ORPHA:93924, frequent); Alobar holoprosencephaly (ORPHA:93925, very frequent); 1 more
- GLUD1: hyperinsulinism-hyperammonemia syndrome (OMIM:606762, 4/5)
- GLYCTK: D-glyceric aciduria (OMIM:220120, 3/3)
- GMNN: Ear-patella-short stature syndrome (ORPHA:2554, very frequent); Meier-Gorlin syndrome 6 (OMIM:616835, 2/3)
- GNAO1: Early infantile developmental and epileptic encephalopathy (ORPHA:1934, very rare)
- GNB1: intellectual developmental disorder, autosomal dominant 42 (OMIM:616973, 4/13); Global developmental delay-neuro-ophthalmological abnormalities-seizures-intellectual disability syndrome (ORPHA:488613, frequent)
- GNB2 (G protein subunit beta 2): neurodevelopmental disorder with hypotonia and dysmorphic facies (OMIM:619503, 1/12)
- GNPAT: rhizomelic chondrodysplasia punctata type 2 (OMIM:222765)
- GNPTAB: mucolipidosis type II (OMIM:252500); mucolipidosis type III, alpha/beta (OMIM:252600, 1/1)
- GOLGA2: developmental delay with hypotonia, myopathy, and brain abnormalities (OMIM:620240, 1/1)
- GP1BB: 22q11.2 deletion syndrome (ORPHA:567, occasional)
- GPD1: transient infantile hypertriglyceridemia and hepatosteatosis (OMIM:614480, 1/10)
- GPIHBP1: hyperlipoproteinemia, type 1D (OMIM:615947, 1/1)
- GPR161: Pituitary stalk interruption syndrome (ORPHA:95496, very frequent)
- GPT2: glutamate pyruvate transaminase 2 deficiency (OMIM:616281, 1/3); Postnatal microcephaly-infantile hypotonia-spastic diplegia-dysarthria-intellectual disability syndrome (ORPHA:477673, occasional)
- GRB10: Silver-Russell syndrome due to maternal uniparental disomy of chromosome 7 (ORPHA:96182, frequent)
- GRIA4: neurodevelopmental disorder with or without seizures and gait abnormalities (OMIM:617864, 1/5)
- GRIN1: Early infantile developmental and epileptic encephalopathy (ORPHA:1934, very rare)
- GRIN2D: Non-specific early-onset epileptic encephalopathy (ORPHA:442835, frequent); developmental and epileptic encephalopathy, 46 (OMIM:617162, 1/2)
- GRM7: neurodevelopmental disorder with seizures, hypotonia, and brain imaging abnormalities (OMIM:618922, 6/11); Early infantile developmental and epileptic encephalopathy (ORPHA:1934, very rare)
- GSTM3 (glutathione S-transferase mu 3): Cystic fibrosis (ORPHA:586, frequent)
- GTF2H5 (general transcription factor IIH subunit 5): trichothiodystrophy 3, photosensitive (OMIM:616395, 1/1)
- GTPBP2 (GTP binding protein 2): Jaberi-Elahi syndrome (OMIM:617988, 1/3)
- GTPBP3: combined oxidative phosphorylation defect type 23 (OMIM:616198, 1/12); Combined oxidative phosphorylation defect type 23 (ORPHA:444013, occasional)
- GUK1: mitochondrial DNA depletion syndrome-21 (OMIM:621071, 1/1)
- GYS2: Glycogen storage disease due to hepatic glycogen synthase deficiency (ORPHA:2089, occasional)
- H19: Silver-Russell syndrome due to 11p15 microduplication (ORPHA:231144, frequent)
- H3-3B: Bryant-Li-Bhoj neurodevelopmental syndrome 2 (OMIM:619721, 4/13)
- H4C5 (H4 clustered histone 5): Tessadori-Van Haaften neurodevelopmental syndrome 3 (OMIM:619950, 1/17)
- HACD1: Congenital fiber-type disproportion myopathy (ORPHA:2020, frequent)
- HADH (hydroxyacyl-CoA dehydrogenase): Hyperinsulinism due to short chain 3-hydroxylacyl-CoA dehydrogenase deficiency (ORPHA:71212, occasional)
- HADHA: Long chain 3-hydroxyacyl-CoA dehydrogenase deficiency (ORPHA:5, occasional); mitochondrial trifunctional protein deficiency 1 (OMIM:609015, 7/10)
- HBA1: Alpha-thalassemia-intellectual disability syndrome linked to chromosome 16 (ORPHA:98791, frequent)
- HBA2: Alpha-thalassemia-intellectual disability syndrome linked to chromosome 16 (ORPHA:98791, frequent)
- HCCS: Microphthalmia with linear skin defects syndrome (ORPHA:2556, occasional)
- HCFC1: methylmalonic acidemia with homocystinuria, type cblX (OMIM:309541, 5/14)
- HCN1 (hyperpolarization activated cyclic nucleotide gated potassium channel 1): Non-specific early-onset epileptic encephalopathy (ORPHA:442835, frequent)
- HDAC8: Cornelia de Lange syndrome (ORPHA:199, frequent)
- HESX1 (HESX homeobox 1): Pituitary stalk interruption syndrome (ORPHA:95496, very frequent)
- HEXB: Sandhoff disease, juvenile form (ORPHA:309162, frequent)
- HFE: Cystic fibrosis (ORPHA:586, frequent)
- HIBCH: Neurodegeneration due to 3-hydroxyisobutyryl-CoA hydrolase deficiency (ORPHA:88639, frequent); 3-hydroxyisobutyryl-CoA hydrolase deficiency (OMIM:250620, 1/1)
- HIKESHI: leukodystrophy, hypomyelinating, 13 (OMIM:616881, 1/6)
- HIRA: 22q11.2 deletion syndrome (ORPHA:567, occasional)
- HIVEP2: intellectual developmental disorder, autosomal dominant 43 (OMIM:616977, 1/3)
- HLA-DQA1: celiac disease (OMIM:212750)
- HLA-DQB1: celiac disease (OMIM:212750)
- HMGA2: 12q14 microdeletion syndrome (ORPHA:94063, very frequent)
- HMOX1 (heme oxygenase 1): Cystic fibrosis (ORPHA:586, frequent)
- HNRNPH1: neurodevelopmental disorder with craniofacial dysmorphism and skeletal defects (OMIM:620083, 1/1)
- HNRNPH2: intellectual developmental disorder, X-linked, syndromic, Bain type (OMIM:300986, 2/6)
- HNRNPK: Au-Kline syndrome (OMIM:616580, 1/2)
- HPD: hawkinsinuria (OMIM:140350, 2/3); Hawkinsinuria (ORPHA:2118, very frequent)
- HRAS: Costello syndrome (OMIM:218040)
- HSD11B2: Apparent mineralocorticoid excess (ORPHA:320, frequent); apparent mineralocorticoid excess (OMIM:218030)
- HSD17B4: d-bifunctional protein deficiency (OMIM:261515, 27/61)
- HSD3B2: Congenital adrenal hyperplasia due to 3-beta-hydroxysteroid dehydrogenase deficiency (ORPHA:90791, occasional)
- HSD3B7: Congenital bile acid synthesis defect type 1 (ORPHA:79301, very frequent); congenital bile acid synthesis defect 1 (OMIM:607765)
- HSPG2: 1p36 deletion syndrome (ORPHA:1606, very frequent)
- HTRA2: 3-methylglutaconic aciduria type 8 (OMIM:617248, 5/5)
- HYMAI: Transient neonatal diabetes mellitus (ORPHA:99886, occasional)
- IARS1: growth retardation, intellectual developmental disorder, hypotonia, and hepatopathy (OMIM:617093, 3/3)
- IARS2: Leigh syndrome (ORPHA:506, frequent)
- IDH1: Metaphyseal chondromatosis with D-2-hydroxyglutaric aciduria (ORPHA:99646, frequent)
- IFNG: immunodeficiency 69 (OMIM:618963)
- IFT140: short-rib thoracic dysplasia 9 with or without polydactyly (OMIM:266920, 1/1)
- IFT56: biliary, renal, neurologic, and skeletal syndrome (OMIM:619534, 1/6)
- IGF1: Growth delay due to insulin-like growth factor type 1 deficiency (ORPHA:73272, very frequent)
- IGF2: Silver-Russell syndrome due to 11p15 microduplication (ORPHA:231144, frequent)
- IGHM: autosomal recessive agammaglobulinemia 1 (OMIM:601495, 4/19); Autosomal non-syndromic agammaglobulinemia (ORPHA:33110, frequent)
- IGHMBP2: autosomal recessive distal spinal muscular atrophy 1 (OMIM:604320)
- IGLL1: Autosomal non-syndromic agammaglobulinemia (ORPHA:33110, frequent)
- IKBKB: severe combined immunodeficiency due to IKK2 deficiency (OMIM:615592, 3/4)
- IKBKG: Hypohidrotic ectodermal dysplasia with immunodeficiency (ORPHA:98813, very frequent)
- IKZF2: ICHAD syndrome (OMIM:621234, 1/1)
- IL21: IL21-related infantile inflammatory bowel disease (OMIM:615767, 1/1)
- IL21R: cryptosporidiosis-chronic cholangitis-liver disease syndrome (OMIM:615207, 1/4)
- IL2RA: Oligoarticular juvenile idiopathic arthritis (ORPHA:85410, frequent)
- IL2RB: Oligoarticular juvenile idiopathic arthritis (ORPHA:85410, frequent); immunodeficiency 63 with lymphoproliferation and autoimmunity (OMIM:618495, 2/2)
- IL2RG: T-B+NK- severe combined immunodeficiency due to gamma chain deficiency (ORPHA:276, occasional); T-B+ severe combined immunodeficiency due to gamma chain deficiency (OMIM:300400); Omenn syndrome (ORPHA:39041, very frequent)
- IL7R: Omenn syndrome (ORPHA:39041, very frequent); T-B+NK+ severe combined immunodeficiency due to IL-7Ralpha deficiency (ORPHA:169154, frequent)
- INS: Isolated permanent neonatal diabetes mellitus (ORPHA:99885, very frequent)
- INSR: Donohue syndrome (OMIM:246200, 3/3); Donohue syndrome (ORPHA:508, frequent)
- IPO8: VISS syndrome (OMIM:619472, 5/9)
- IRF1: immunodeficiency 117 (OMIM:620668, 1/2)
- IRF4: immunodeficiency 131 (OMIM:621097, 1/1)
- IRF8: immunodeficiency 32B (OMIM:226990, 1/1)
- ITGA7: Congenital fiber-type disproportion myopathy (ORPHA:2020, frequent)
- ITPR3: immunodeficiency 133 (OMIM:621254, 1/1)
- IVD: Isovaleric acidemia (ORPHA:33, frequent)
- JAG1: Alagille syndrome due to a JAG1 point mutation (OMIM:118450)
- JAGN1 (jagunal vesicle mediated transporter 1): autosomal recessive severe congenital neutropenia due to JAGN1 deficiency (OMIM:616022, 1/14)
- JAK1: autoinflammation, immune dysregulation, and eosinophilia (OMIM:618999, 3/3)
- JAK3: T-B+ severe combined immunodeficiency due to JAK3 deficiency (OMIM:600802, 1/1)
- JMJD1C (jumonji domain containing 1C): 22q11.2 deletion syndrome (ORPHA:567, occasional)
- KANSL1: Koolen-de Vries syndrome (OMIM:610443)
- KARS1: leukoencephalopathy, progressive, infantile-onset, with or without deafness (OMIM:619147, 1/1)
- KAT6B: Blepharophimosis-intellectual disability syndrome, SBBYS type (ORPHA:3047, frequent)
- KCNA1: Early infantile developmental and epileptic encephalopathy (ORPHA:1934, very rare)
- KCNA2: Non-specific early-onset epileptic encephalopathy (ORPHA:442835, frequent)
- KCNAB2: 1p36 deletion syndrome (ORPHA:1606, very frequent)
- KCNB1: Non-specific early-onset epileptic encephalopathy (ORPHA:442835, frequent)
- KCNC2: Non-specific early-onset epileptic encephalopathy (ORPHA:442835, frequent)
- KCNH5: Non-specific early-onset epileptic encephalopathy (ORPHA:442835, frequent)
- KCNJ1: Bartter disease type 2 (OMIM:241200)
- KCNJ11: Isolated permanent neonatal diabetes mellitus (ORPHA:99885, very frequent); Transient neonatal diabetes mellitus (ORPHA:99886, occasional)
- KCNJ6: Keppen-Lubinsky syndrome (OMIM:614098); Keppen-Lubinsky syndrome (ORPHA:435628, frequent)
- KCNN4: Cystic fibrosis (ORPHA:586, frequent)
- KCNQ2: Epilepsy of infancy with migrating focal seizures (ORPHA:293181, occasional)
- KCNT1: Epilepsy of infancy with migrating focal seizures (ORPHA:293181, occasional)
- KDM2B (lysine demethylase 2B): neurodevelopmental disorder with congenital cardiac defects and variable renal and ocular abnormalities (OMIM:621474, 2/2)
- KDM5C (lysine demethylase 5C): intellectual developmental disorder, X-linked, syndromic, Claes-Jensen type (OMIM:300534, 3/3)
- KDM6A (lysine demethylase 6A): Kabuki syndrome (ORPHA:2322, frequent)
- KIAA0586: Joubert syndrome with Jeune asphyxiating thoracic dystrophy (ORPHA:397715, frequent)
- KIAA0753: Orofaciodigital syndrome type 6 (ORPHA:2754, frequent)
- KIF1B: neuroblastoma, susceptibility to, 1 (OMIM:256700)
- KIF7: Orofaciodigital syndrome type 6 (ORPHA:2754, frequent); acrocallosal syndrome (OMIM:200990, frequent)
- KMT2A: Wiedemann-Steiner syndrome (ORPHA:319182, occasional); Wiedemann-Steiner syndrome (OMIM:605130)
- KMT2C: Kleefstra syndrome due to a point mutation (ORPHA:261652, occasional)
- KMT2D: Kabuki syndrome (ORPHA:2322, frequent)
- KMT5B: intellectual developmental disorder, autosomal dominant 51 (OMIM:617788, 1/7)
- KRAS (KRas proto-oncogene, GTPase): cardiofaciocutaneous syndrome 1 (OMIM:115150, 14/17); Oculoectodermal syndrome (ORPHA:3339, frequent); Noonan syndrome 3 (OMIM:609942, 1/7)
- KRT14: Autosomal recessive generalized epidermolysis bullosa simplex (ORPHA:89838, occasional); Autosomal dominant generalized epidermolysis bullosa simplex, severe form (ORPHA:79396, occasional)
- KRT16: Pachyonychia congenita (ORPHA:2309, occasional)
- KRT17 (keratin 17): Pachyonychia congenita (ORPHA:2309, occasional)
- KRT5 (keratin 5): Autosomal recessive generalized epidermolysis bullosa simplex (ORPHA:89838, occasional); Autosomal dominant generalized epidermolysis bullosa simplex, severe form (ORPHA:79396, occasional)
- KRT6A: Pachyonychia congenita (ORPHA:2309, occasional)
- KRT6B: Pachyonychia congenita (ORPHA:2309, occasional)
- LAMA3: Severe generalized junctional epidermolysis bullosa (ORPHA:79404, very frequent); junctional epidermolysis bullosa Herlitz type (OMIM:226700)
- LAMB3: Severe generalized junctional epidermolysis bullosa (ORPHA:79404, very frequent); junctional epidermolysis bullosa Herlitz type (OMIM:226700)
- LAMC2: Severe generalized junctional epidermolysis bullosa (ORPHA:79404, very frequent); junctional epidermolysis bullosa Herlitz type (OMIM:226700)
- LARS1: infantile liver failure syndrome 1 (OMIM:615438)
- LAT: severe combined immunodeficiency due to LAT deficiency (OMIM:617514, 2/5)
- LBR: Pelger-Huet anomaly (OMIM:169400, 1/1)
- LCK: severe combined immunodeficiency due to LCK deficiency (OMIM:615758, 2/2)
- LEMD3: 12q14 microdeletion syndrome (ORPHA:94063, very frequent)
- LETM1: Wolf-Hirschhorn syndrome (OMIM:194190, frequent); Wolf-Hirschhorn syndrome (ORPHA:280, very frequent)
- LGI1: developmental and epileptic encephalopathy 121 (OMIM:621475, 2/5); Early infantile developmental and epileptic encephalopathy (ORPHA:1934, very rare)
- LGI3: intellectual developmental disorder with muscle tone abnormalities and distal skeletal defects (OMIM:620007, 1/16)
- LHX4: Pituitary stalk interruption syndrome (ORPHA:95496, very frequent)
- LIG4: DNA ligase IV deficiency (OMIM:606593)
- LINS1: intellectual developmental disorder, autosomal recessive 27 (OMIM:614340, 1/2)
- LIPA: Wolman disease (OMIM:620151, 3/3); lysosomal acid lipase deficiency (OMIM:278000, 1/1)
- LMBRD1: methylmalonic aciduria and homocystinuria type cblF (OMIM:277380, 6/12); Methylmalonic acidemia with homocystinuria type cblF (ORPHA:79284, frequent)
- LMNA: congenital muscular dystrophy due to LMNA mutation (OMIM:613205); Atypical Werner syndrome (ORPHA:79474, very frequent)
- LMNB1: microcephaly 26, primary, autosomal dominant (OMIM:619179, 2/6)
- LPIN2: Majeed syndrome (OMIM:609628, 4/4); Majeed syndrome (ORPHA:77297, frequent)
- LRBA: combined immunodeficiency due to LRBA deficiency (OMIM:614700, 1/5)
- LRPPRC: congenital lactic acidosis, Saguenay-Lac-Saint-Jean type (OMIM:220111); Congenital lactic acidosis, Saguenay-Lac-Saint-Jean type (ORPHA:70472, very frequent)
- LRRC7 (leucine rich repeat containing 7): autosomal dominant intellectual developmental disorder 77 (OMIM:621415, 4/6)
- LRRC8A: Autosomal non-syndromic agammaglobulinemia (ORPHA:33110, frequent)
- LRRK1: osteosclerotic metaphyseal dysplasia (OMIM:615198, 1/1)
- LUZP1 (leucine zipper protein 1): 1p36 deletion syndrome (ORPHA:1606, very frequent)
- LYN: autoinflammatory disease, systemic, with vasculitis (OMIM:620376, 1/1)
- LYRM4: combined oxidative phosphorylation deficiency 19 (OMIM:615595, 2/2)
- LYRM7 (LYR motif containing 7): mitochondrial complex III deficiency nuclear type 8 (OMIM:615838)
- MAGEL2: Schaaf-Yang syndrome (ORPHA:398069, frequent); Prader-Willi syndrome due to maternal uniparental disomy of chromosome 15 (ORPHA:98754, frequent); Prader-Willi syndrome due to paternal deletion of 15q11q13 type 2 (ORPHA:177904, frequent); 1 more
- MAP2K1: cardiofaciocutaneous syndrome 3 (OMIM:615279); cardiofaciocutaneous syndrome 1 (OMIM:115150, 14/17)
- MAP2K2: cardiofaciocutaneous syndrome 1 (OMIM:115150, 14/17)
- MAP3K20: Congenital fiber-type disproportion myopathy (ORPHA:2020, frequent)
- MAP3K7: cardiospondylocarpofacial syndrome (OMIM:157800, 6/6)
- MAPKAPK5: neurocardiofaciodigital syndrome (OMIM:619869, 2/3)
- MARS1: severe early-onset pulmonary alveolar proteinosis due to MARS deficiency (OMIM:615486, 23/30)
- MARS2: combined oxidative phosphorylation defect type 25 (OMIM:616430, 1/2)
- MAU2: Cornelia de Lange syndrome (ORPHA:199, frequent)
- MBL2 (mannose binding lectin 2): mannose-binding lectin deficiency (OMIM:614372)
- MBTPS2: Ichthyosis follicularis-alopecia-photophobia syndrome (ORPHA:2273, frequent)
- MC2R: Familial glucocorticoid deficiency (ORPHA:361, very frequent); glucocorticoid deficiency 1 (OMIM:202200)
- MCCC1: 3-methylcrotonyl-CoA carboxylase 1 deficiency (OMIM:210200, 1/1)
- MCCC2 (methylcrotonyl-CoA carboxylase subunit 2): 3-methylcrotonyl-CoA carboxylase 2 deficiency (OMIM:210210, 1/5)
- MCEE: methylmalonic acidemia due to methylmalonyl-CoA epimerase deficiency (OMIM:251120, 1/1)
- MCM4: primary immunodeficiency with natural-killer cell deficiency and adrenal insufficiency (OMIM:609981, 5/8)
- MCTP2: Distal deletion 15q syndrome (ORPHA:1596, frequent)
- MDGA2: Non-specific early-onset epileptic encephalopathy (ORPHA:442835, frequent); developmental and epileptic encephalopathy 122 (OMIM:621608, 5/8)
- MDH2: developmental and epileptic encephalopathy, 51 (OMIM:617339, 2/3)
- MECP2 (methyl-CpG binding protein 2): Rett syndrome (ORPHA:778, frequent); severe neonatal-onset encephalopathy with microcephaly (OMIM:300673)
- MECR: dystonia, childhood-onset, with optic atrophy and basal ganglia abnormalities (OMIM:617282, 1/7); MEPAN syndrome (ORPHA:508093, occasional)
- MED12: cholestasis-pigmentary retinopathy-cleft palate syndrome (OMIM:301068, 2/4)
- MED17: infantile cerebral and cerebellar atrophy with postnatal progressive microcephaly (OMIM:613668, 5/5)
- MEGF10: MEGF10-related myopathy (OMIM:614399)
- MGAT2: MGAT2-congenital disorder of glycosylation (OMIM:212066, 3/3); MGAT2-CDG (ORPHA:79329, frequent)
- MICOS13: combined oxidative phosphorylation deficiency 37 (OMIM:618329, 2/2)
- MIF: Cystic fibrosis (ORPHA:586, frequent)
- MIPEP (mitochondrial intermediate peptidase): lethal left ventricular non-compaction-seizures-hypotonia-cataract-developmental delay syndrome (OMIM:617228, 4/4)
- MKKS: McKusick-Kaufman syndrome (ORPHA:2473, occasional)
- MLYCD: Malonic aciduria (ORPHA:943, frequent)
- MMAA (metabolism of cobalamin associated A): methylmalonic aciduria, cblA type (OMIM:251100)
- MMAB (metabolism of cobalamin associated B): methylmalonic aciduria, cblB type (OMIM:251110)
- MMACHC (metabolism of cobalamin associated C): Methylmalonic acidemia with homocystinuria, type cblC (ORPHA:79282, frequent); methylmalonic aciduria and homocystinuria type cblC (OMIM:277400)
- MMADHC: Methylmalonic acidemia with homocystinuria, type cblD (ORPHA:79283, very frequent)
- MMP23B: 1p36 deletion syndrome (ORPHA:1606, very frequent)
- MMUT: Vitamin B12-unresponsive methylmalonic acidemia type mut- (ORPHA:79312, very frequent); methylmalonic aciduria due to methylmalonyl-CoA mutase deficiency (OMIM:251000)
- MPDU1: MPDU1-congenital disorder of glycosylation (OMIM:609180)
- MPI: MPI-congenital disorder of glycosylation (OMIM:602579, 2/2); MPI-CDG (ORPHA:79319, frequent)
- MPV17: mitochondrial DNA depletion syndrome 6 (hepatocerebral type) (OMIM:256810, 25/46)
- MRAP: Familial glucocorticoid deficiency (ORPHA:361, very frequent)
- MRPL12: combined oxidative phosphorylation deficiency 45 (OMIM:618951, 1/1)
- MRPL3: combined oxidative phosphorylation defect type 9 (OMIM:614582, 3/4)
- MRPL39: combined oxidative phosphorylation deficiency 59 (OMIM:620646, 2/3)
- MRPS14: combined oxidative phosphorylation deficiency 38 (OMIM:618378, 1/1)
- MRPS2: combined oxidative phosphorylation deficiency 36 (OMIM:617950, 1/2)
- MRPS28 (mitochondrial ribosomal protein S28): combined oxidative phosphorylation deficiency 47 (OMIM:618958, 1/1)
- MRPS7: combined oxidative phosphorylation deficiency 34 (OMIM:617872, 1/2)
- MSMO1: microcephaly-congenital cataract-psoriasiform dermatitis syndrome (OMIM:616834, 1/1)
- MT-ATP6: Mitochondrial DNA-associated Leigh syndrome (ORPHA:255210, frequent); Familial infantile bilateral striatal necrosis (ORPHA:225154, frequent)
- MT-CO1: MELAS (ORPHA:550, occasional)
- MT-CO2: MELAS (ORPHA:550, occasional)
- MT-CO3: MELAS (ORPHA:550, occasional)
- MT-CYB: Histiocytoid cardiomyopathy (ORPHA:137675, occasional)
- MT-ND1: MELAS (ORPHA:550, occasional); Isolated complex I deficiency (ORPHA:2609, very frequent); Mitochondrial DNA-associated Leigh syndrome (ORPHA:255210, frequent)
- MT-ND2: Isolated complex I deficiency (ORPHA:2609, very frequent); Mitochondrial DNA-associated Leigh syndrome (ORPHA:255210, frequent)
- MT-ND3: Isolated complex I deficiency (ORPHA:2609, very frequent); Mitochondrial DNA-associated Leigh syndrome (ORPHA:255210, frequent)
- MT-ND4: MELAS (ORPHA:550, occasional); Mitochondrial DNA-associated Leigh syndrome (ORPHA:255210, frequent)
- MT-ND5: MELAS (ORPHA:550, occasional); Mitochondrial DNA-associated Leigh syndrome (ORPHA:255210, frequent)
